box H/ACA snoRNP complex (GO:0031429)
Mus musculus, miEAA, GO Annotations indirect mature

microRNAs (20):
mmu-miR-340-5p mmu-miR-105 mmu-miR-302a-3p mmu-miR-1981-5p mmu-miR-3470b mmu-miR-302b-3p mmu-miR-150-5p mmu-miR-294-3p mmu-miR-291a-3p mmu-miR-3087-3p mmu-miR-5127 mmu-miR-1971 mmu-miR-295-3p mmu-miR-302d-3p mmu-miR-378a-3p mmu-miR-501-5p mmu-miR-1896 mmu-miR-5125 mmu-miR-3110-5p mmu-miR-434-3p
